GO term: thymidine kinase activity
Species: Mus musculus
Database: Gene Ontology annotations
Description: Catalysis of the reaction: ATP + thymidine = ADP + thymidine 5'-phosphate.
Identifier: GO:0004797
Parent terms: is a deoxynucleoside kinase activity
Aspect: molecular function
Evidence codes: IBA biological aspect of ancestor; IDA direct assay; IEA electronic annotation; ISO sequence orthology; ISS sequence or structural similarity

Genes annotated directly (2):
- Tk1 (thymidine kinase 1): enables, IDA PMID:204065; IEA; ISS; IBA; 1 more
- Tk2 (thymidine kinase 2, mitochondrial): enables, IDA PMID:11023833; IEA; IBA; ISO; 1 more
